ZNF275 (zinc finger protein 275)
Homo sapiens, ChEA3 tissue library, hematopoietic

Content: genes co-expressed with the factor in samples of this tissue

Co-expressed genes (300):
HEY1, SNRPCP19, ICE2P1, RPSAP29, RP11-267N12.2, CTD-2132N18.3, RTN1, AC099535.4, RPS7P7, SNX18P13, CTB-152G17.5, DOLK, RPS5P2, CTD-3138B18.4, VEZF1P1, AC069063.1, CTD-2008P7.6, DDX43, ARNT2, CLCA4, RP11-241F15.1, SLC35C1, RP11-571M6.15, DHX38, PCDHB15,
PCYOX1, AC011998.4, IP6K1, CYP2J2, SPMIP6, RP3-354N19.3, NDUFAF4P1, RAB28P5, HEBP2, PRM3, NME1P1, ABCB4, NEK6, MYL11, PPIAP3, CDC42EP4, RP11-553K23.2, GPN1, MOB3A, ZNF202, CFAP144P1, HSD17B6, WFDC10B, RP1-89D4.1, AATF,
WFDC10A, RP11-296E7.1, AC090286.2, RP11-1277A3.2, RP11-377K22.2, MEAF6P1, MTMR12, SYN1, RP11-98D18.7, RP11-115A15.2, EXOC5P1, PRR13P3, ARHGAP21, CENPL, RP11-309L24.4, FAM236A, BIN3, DERL3, ASB14, AC007325.2, DOLPP1, IGHV3-72, SLC25A4, IGKV3OR2-268, IGLC7,
IGHV2-5, RP11-498M14.2, RP11-252A24.8, IGHV3-48, IGHG4, IGHV3-63, YTHDF3, ARAF, RP11-295P22.2, PARM1, IGLV3-10, IGHV3-15, TMX2, IGHV3-30, RP11-949J7.8, WNT2B, IGHGP, PRRC2B, MYL2, IGLV2-11, IGHV2-26, IGLV2-14, IGLV5-45, FRAT2, ST3GAL1P1,
MEMO1P3, AMPD1, AC242988.1, ACTBP14, IGHV3-23, IGLV4-60, IGLV2-8, RP1-258N20.3, IGHG2, HNRNPU, RP11-129O7.2, IGHV3-49, IGHV3-33, IGHV3-52, IGHV1-67, CSPG4P5, FTSJ3, IGLL5, IGLV1-44, IGLV2-28, IGLV2-23, TSPAN9, IGHG3, MTND5P31, IGHV3-43,
NOS1AP, IGLV1-51, IGLV1-36, IGKV3D-7, IGHV6-1, IGLV3-16, IGHV3-7, IGHV3-74, IGLV3-29, RP4-724P12.1, IGKV1D-33, CAMSAP1, IGHV3-75, TNFRSF17, IGKV3D-11, IGHG1, CH17-212P11.4, IGLV3-21, AC009286.1, ATP6V1E1P1, IGHV1OR15-2, STRIP1, IGHV3-73, IGHV3-16, AIP,
IGKV1-6, IGHV1-24, CH17-224D4.1, AC233755.2, OTUD4, IGLV6-57, IGHV1-69, IGHV1-46, IGKV1-17, IGHV3-20, IGLV2-34, OGFOD1P1, IGKV2D-29, IGHV3OR16-9, IGHV3-25, SPATA25, RP11-812E19.14, ZBTB4, IGHV3-62, IGKV2D-28, IGKV1-16, IGHV1-18, OSBPL9P3, IGHV3OR16-8, SCNN1B,
IGKV4-1, RP13-177J6.3, IGKV1-5, IGKV2OR22-4, IGHV3-35, OR14A2, CH17-60O17.7, IGLV2-5, IGHV3OR16-6, IGKV2OR2-1, IGLV1-40, IGKV2-30, AC136616.2, IGKV5-2, WBP1LP8, IGKV1OR2-108, NR4A2, IGKV1-12, CYFIP1, IGKC, RP11-798K23.5, ITPRID2, IGHV3-11, FKBP5, GNL3,
IGLV7-43, IGKV3D-20, IGKV3-15, IGHV3-60, TARDBPP1, IGKV3-7, IGKV1-27, IGHV3-6, IGLC6, ELOVL7, IGHV3OR16-16, RP11-439K3.4, IGHV4-59, IGKV1-9, GPRC5D, IGHV1OR15-9, RP11-356M20.2, CTD-2010I16.1, IGHV3OR16-15, AC141272.1, IGHV4-61, RP11-335G20.7, UNC50, IGLV3-27, IGLV3-1,
IGHV4-34, IGKV3D-15, IGHV3-47, IGKV3-20, IGHV2-70, IGLV2-33, CTC-479C5.11, RFC4, IGKV3-11, IGLV5-48, IGKV1D-8, IGKV1-39, IGHV5-51, IGLV2-18, GALK1, TUBGCP5, IGHV3OR15-7, IGLV3-25, IGLV1-62, IGLV1-47, IGKV1D-37, IGHV7-34-1, TMEM43, RP11-1081L13.5, IGKV1D-39,
IGHV3-53, IGHV3-38, IGHV1-2, IGLC1, IGHV4-39, IGLV4-69, IGKV1-8, RP11-514P8.7, IGLV1-50, IGKV1OR22-1, MPZ, IGKV1D-17, NCDN, OR2M1P, AC096579.13, IGHV3OR16-13, IGHA2, IGKV2OR2-2, IGHV1OR16-1, IGKV2OR2-8, LOC102723475, SEC23B, IGHV3-21, IGLV9-49, IGKV2-40,
KB-288A10.19, IGKV2-24, SNAP23P1, AC233755.1, IGKV1D-42, IGHV1-3, IGKV2D-18, HNRNPDP1, RP11-492O8.1, RP3-481A17.1, MTND1P33, RP11-96L14.7, IGKV1OR10-1, NLRP7, IGKV2D-40, IGKV1D-43, CHSY3, IGHV3-42, RP11-812E19.9, SLC10A6, IGKV1D-16, IGHV3OR16-12, DHX15, EXTL2P1, TIMELESS
